Organism: Homo sapiens
Source: Enrichr library DSigDB
Set type: genes related to a drug: targets, kinase assay hits, perturbation signatures and literature links
Resource: http://tanlab.ucdenver.edu/DSigDB/DSigDBv1.0/

Genes (28):
- APAF1 (apoptotic peptidase activating factor 1)
- BCL2L1 (BCL2 like 1)
- CASP6 (caspase 6)
- CD52 (CD52 molecule)
- DRD1 (dopamine receptor D1)
- DRD2 (dopamine receptor D2)
- DRD3 (dopamine receptor D3)
- EHMT2 (euchromatic histone lysine methyltransferase 2)
- ESR2 (estrogen receptor 2)
- GAPDH (glyceraldehyde-3-phosphate dehydrogenase)
- GSTO1 (glutathione S-transferase omega 1)
- HCRTR1 (hypocretin receptor 1)
- HTR1A (5-hydroxytryptamine receptor 1A)
- HTR4 (5-hydroxytryptamine receptor 4)
- HTR5A (5-hydroxytryptamine receptor 5A)
- MAP3K3 (mitogen-activated protein kinase kinase kinase 3)
- MAP4K2 (mitogen-activated protein kinase kinase kinase kinase 2)
- MAPT (microtubule associated protein tau)
- MCL1 (MCL1 apoptosis regulator, BCL2 family member)
- P2RY2 (purinergic receptor P2Y2)
- PABPC1 (poly(A) binding protein cytoplasmic 1)
- PADI4 (peptidyl arginine deiminase 4)
- PPT1 (palmitoyl-protein thioesterase 1)
- PREPL (prolyl endopeptidase like)
- PRMT1 (protein arginine methyltransferase 1)
- PSIP1 (PC4 and SRSF1 interacting protein 1)
- RAD54L (RAD54 like)
- TDP2 (tyrosyl-DNA phosphodiesterase 2)

Gene list: Methysergide maleate BOSS
